Gene set: PMC7068927-12885 2020 6709 MOESM1 ESM.docx-1-FES FES
Species: Homo sapiens
Database: Enrichr library Rummagene kinases
Study: PMC7068927
Set type: gene sets mined from supplementary tables of open-access papers
Resource: https://rummagene.com/

Genes (38):
- CEP43 (centrosomal protein 43)
- FEV (FEV transcription factor, ETS family member)
- FGF9 (fibroblast growth factor 9)
- FGFR1 (fibroblast growth factor receptor 1)
- FGFR2 (fibroblast growth factor receptor 2)
- FGFR3 (fibroblast growth factor receptor 3)
- FGFR4 (fibroblast growth factor receptor 4)
- FHIT (fragile histidine triad diadenosine triphosphatase)
- FIP1L1 (factor interacting with PAPOLA and CPSF1)
- FLCN (folliculin)
- FLI1 (Fli-1 proto-oncogene, ETS transcription factor)
- FLT3 (fms related receptor tyrosine kinase 3)
- FLT4 (fms related receptor tyrosine kinase 4)
- FN1 (fibronectin 1)
- FNBP1 (formin binding protein 1)
- FOS (Fos proto-oncogene, AP-1 transcription factor subunit)
- FOXA1 (forkhead box A1)
- FOXA2 (forkhead box A2)
- FOXO1 (forkhead box O1)
- FOXO3 (forkhead box O3)
- FOXO4 (forkhead box O4)
- FOXP1 (forkhead box P1)
- FOXP4 (forkhead box P4)
- FSTL3 (follistatin like 3)
- FUBP1 (far upstream element binding protein 1)
- FUS (FUS DNA/RNA binding protein)
- FZD6 (frizzled class receptor 6)
- FZR1 (fizzy and cell division cycle 20 related 1)
- G6PD (glucose-6-phosphate dehydrogenase)
- GAB1 (GRB2 associated binding protein 1)
- GAPDH (glyceraldehyde-3-phosphate dehydrogenase)
- GART (phosphoribosylglycinamide formyltransferase, phosphoribosylglycinamide synthetase, phosphoribosylaminoimidazole synthetase)
- GAS7 (growth arrest specific 7)
- GATA1 (GATA binding protein 1)
- GATA2 (GATA binding protein 2)
- GATA3 (GATA binding protein 3)
- GATA5 (GATA binding protein 5)
- GDNF (glial cell derived neurotrophic factor)
